# HP_ABNORMAL_TOTAL_HEMOLYTIC_COMPLEMENT_ACTIVITY

Organism: Homo sapiens
Source: MSigDB 2026.2.Hs, Human Phenotype Ontology

Abnormal total hemolytic complement activity. Any deviation from the normal total hemolytic complement activity in the circulation. []

Members (7):
IKBKG C6 C5 SERPING1 C1QB C4A TOP2B

Exact source: HP:0031904
